pontocerebellar hypoplasia type 2E
Danio rerio, Alliance of Genome Resources disease annotations

A pontocerebellar hypoplasia that is characterized by profoundly impaired intellectual development, progressive microcephaly, spasticity, and early-onset epilepsy that has material basis in compound heterozygous mutation in the VPS53 gene on chromosome 17p13.

Identifier: DOID:0060271
Synonyms: PCH2E
Parent terms: is a autosomal recessive disease; is a pontocerebellar hypoplasia type 2
Evidence codes: IEA electronic annotation

Associated genes (1):
- vps53 (VPS53 subunit of GARP complex): implicated via orthology, IEA based on VPS53 (Hsa), VPS53 (Sce)
